Organism: Homo sapiens
Source: Enrichr library Rummagene signatures
Set type: gene sets mined from supplementary tables of open-access papers
Resource: https://rummagene.com/

Labelled up (18):
ACSL1, AGPAT4, ARG1, CSAD, CYP3A5, MGAM, OR10A4, OR10AD1, OR51G1, OR51S1, OR51V1, OR52K1, OR52K2, OR52W1, OR6N1, OR7D4, OR9A4, PYGL

Gene set: PMC3968145-pone.0093388.s007.xls-up-regulated genes-Unnamed 2
Study: PMC3968145
